# Coronavirus infectious disease

Organism: Rattus norvegicus
Source: Alliance of Genome Resources disease annotations
Evidence codes: IEA electronic annotation; IEP expression pattern

A viral infectious disease that has material basis in Coronavirus.

Associated genes (21):
- Cxcl2 (C-X-C motif chemokine ligand 2): marker, IEP PMID:17804032
- Cd209al3 (CD209a molecule like 3): implicated via orthology, IEA based on CD209 (Hsa)
- Ppp1r14c (protein phosphatase 1, regulatory (inhibitor) subunit 14c): implicated via orthology, IEA based on Ppp1r14c (Mmu)
- Ccr5 (C-C motif chemokine receptor 5): implicated via orthology, IEA based on Ccr5 (Mmu)
- Cd209d (CD209d molecule): implicated via orthology, IEA based on CD209 (Hsa)
- Ace (angiotensin I converting enzyme): implicated via orthology, IEA based on ACE (Hsa)
- Cd209a (CD209a molecule): implicated via orthology, IEA based on CD209 (Hsa)
- Ticam2 (TIR domain containing adaptor molecule 2): implicated via orthology, IEA based on Ticam2 (Mmu)
- Ccr2 (C-C motif chemokine receptor 2): implicated via orthology, IEA based on Ccr2 (Mmu)
- Serpine1 (serpin family E member 1): implicated via orthology, IEA based on Serpine1 (Mmu)
- Cd209e (CD209e molecule): implicated via orthology, IEA based on CD209 (Hsa)
- Cxcl3 (C-X-C motif chemokine ligand 3): marker, IEP PMID:17804032
- Cd209al1 (CD209a molecule like 1): implicated via orthology, IEA based on CD209 (Hsa)
- Sftpd (surfactant protein D): marker, IEP PMID:19741068
- Cd209c (CD209c molecule): implicated via orthology, IEA based on CD209 (Hsa)
- Myd88 (MYD88, innate immune signal transduction adaptor): implicated via orthology, IEA based on Myd88 (Mmu)
- Egfr (epidermal growth factor receptor): implicated via orthology, IEA based on Egfr (Mmu)
- Muc4 (mucin 4, cell surface associated): implicated via orthology, IEA based on Muc4 (Mmu)
- Ace2 (angiotensin converting enzyme 2): implicated via orthology, IEA based on ACE2 (Hsa)
- Cd209el1 (CD209e molecule like 1): implicated via orthology, IEA based on CD209 (Hsa)
- Mbl2 (mannose binding lectin 2): implicated via orthology, IEA based on MBL2 (Hsa)

Further genes annotated to more specific terms (201):
A2m, Abo, Abo2, Abo3, Agtr1a, Agtr1b, Alb, Angpt2, Anpep, Bdh1, Bpi, Btk, C1qb, C3, C4bpa, C4bpb, C5ar1, Calca, Casp3, Casp9, Ccl12, Ccl2, Ccl27, Ccl3, Ccl4,
Ccl5, Ccl7, Cd14, Cd3e, Cd4, Cd68, Cd8a, Cd9, Ceacam6, Cfh, Clcf1, Clec4m, Crp, Csf1, Csf2, Csf3, Cts7, Cts7l1, Cts7l2, Cts8, Cts8l1, Ctsd, Ctsj, Ctsl, Ctsll3,
Ctsm, Ctsml1, Ctsq, Ctsql1, Ctsr, Ctss, Cxcl1, Cxcl10, Cxcl16, Cxcl6, Cxcl9, Cxhxorf65, Dpp4, Elane, F2, F3, Fgf2, Fgf7, Fshb, Fth1, Fth1-ps5, Ftl1, Ftl1-ps14, Ftl1l1, Ftl1l2,
Ftl1l5, Ftl1l6, Ftl1l7, Fut2, Gc, Gfap, Gh1, Gstt1, Gzmb, Gzmb-ps2, Gzmbl3, Gzmc, Gzmc-ps2, Gzmc-ps4, Gzmfl1, Gzmn, H2-m10.6l, Hbb-b1, Hbb-bt, Hbbl1, Hgf, Hp, Ifitm2, Ifitm2-ps2, Ifitm3,
Ifitm3-ps1, Ifitm3-ps2, Ifnb1, Ifng, Ifnl1, Igf1, Il10, Il12rb1, Il13, Il17a, Il18, Il1b, Il1r1, Il2, Il2ra, Il2rb, Il2rg, Il4, Il6, Il7, Il9, Irf3, Itga2b, Kir3dl1, Lcn2,
Lgals3, Lhb, LOC100360087, LOC100361261, LOC100362384, LOC102549852, LOC102553861, Mb, Mill1, Mmp1, Mmp1b, Mmp2, Mmp8, Msr1, Nefl, Nfil3, Nppb, Nrp1, Pdgfb, Pecam1, Plat, Plg, Pomc, Prl, Prl2a1,
Prl2b1, Prl2c1, Prl3b1, Prl3d4, Prl7a1l-ps1, Prl7a3, Prl7a4, Prl7c1, Prl8a5, Prl8a7, Rab31, Retn, RT1-A1, RT1-A2, RT1-CE1, RT1-CE11, RT1-CE14, RT1-CE16, RT1-CE2, RT1-Da, RT1-Db1, RT1-Db2, RT1-M10-ps4, RT1-M2, RT1-S3,
S100a8, Sele, Serpina3a, Serpina3c, Serpina3j, Serpina3l, Serpina3m, Serpina3n, Serpinf2, Serping1, Slpi, Slpi-ps2, Stat1, Stat4, Tgfb1, Thbd, Thbs1, Tlr2, Tlr3, Tlr7, Tlr8, Tnf, Tnnt2, Tshb, Vdr,
Vegfa

Identifier: DOID:0080599
Synonyms: Coronavirus infection; Coronavirus Infections
Parent terms: is a Coronaviridae Infections
Child terms with annotated genes: COVID-19 (145); Middle East respiratory syndrome (1); long COVID (1); severe acute respiratory syndrome (89)
